positive regulation of attachment of spindle microtubules to kinetochore (GO:0051987)
Homo sapiens, miEAA, GO Annotations indirect mature

microRNAs (194):
hsa-miR-548am-5p hsa-miR-4668-5p hsa-miR-548p hsa-miR-548k hsa-miR-152-3p hsa-miR-548t-5p hsa-miR-182-5p hsa-miR-3622a-3p hsa-miR-5093 hsa-miR-153-5p hsa-miR-548ak hsa-miR-6762-5p hsa-miR-378h hsa-miR-191-5p hsa-miR-6825-5p hsa-miR-548ad-5p hsa-miR-7850-5p hsa-miR-4517 hsa-miR-5589-3p hsa-miR-3978 hsa-miR-548n hsa-miR-6512-3p hsa-miR-183-5p hsa-miR-1289 hsa-miR-29a-5p
hsa-miR-6821-3p hsa-miR-548y hsa-miR-196b-5p hsa-miR-5583-3p hsa-let-7b-5p hsa-miR-492 hsa-miR-6729-5p hsa-miR-548ae-5p hsa-miR-4635 hsa-miR-508-5p hsa-miR-132-3p hsa-miR-148b-3p hsa-miR-6861-3p hsa-miR-579-3p hsa-miR-6503-3p hsa-miR-548ah-3p hsa-miR-4535 hsa-miR-29c-3p hsa-miR-24-3p hsa-miR-548j-5p hsa-miR-548az-5p hsa-miR-548w hsa-miR-6086 hsa-miR-6720-5p hsa-miR-4776-5p
hsa-miR-3648 hsa-miR-6869-3p hsa-miR-377-5p hsa-miR-192-3p hsa-miR-4308 hsa-miR-330-3p hsa-miR-558 hsa-miR-548j-3p hsa-miR-4422 hsa-miR-6765-3p hsa-miR-25-3p hsa-miR-192-5p hsa-miR-92b-3p hsa-miR-6810-3p hsa-miR-4713-5p hsa-miR-766-3p hsa-miR-4529-3p hsa-miR-548aq-5p hsa-miR-548m hsa-miR-548f-5p hsa-miR-659-5p hsa-miR-32-5p hsa-miR-4785 hsa-miR-422a hsa-miR-367-3p
hsa-miR-302b-5p hsa-miR-548b-5p hsa-miR-4705 hsa-miR-6867-3p hsa-miR-650 hsa-miR-1-3p hsa-miR-3692-3p hsa-miR-210-3p hsa-miR-615-3p hsa-miR-8054 hsa-miR-3612 hsa-let-7a-2-3p hsa-miR-3690 hsa-miR-212-3p hsa-miR-7847-3p hsa-miR-6134 hsa-miR-424-3p hsa-miR-2467-3p hsa-miR-548l hsa-miR-4709-5p hsa-miR-548ae-3p hsa-miR-548ab hsa-miR-124-3p hsa-miR-548bb-5p hsa-miR-363-3p
hsa-miR-4802-3p hsa-miR-4709-3p hsa-miR-548as-5p hsa-miR-96-3p hsa-miR-378a-3p hsa-miR-3935 hsa-miR-455-3p hsa-miR-511-3p hsa-miR-548aq-3p hsa-miR-9-5p hsa-miR-548ad-3p hsa-miR-664b-3p hsa-miR-6845-5p hsa-miR-548b-3p hsa-miR-3163 hsa-miR-6499-3p hsa-miR-4309 hsa-miR-3192-5p hsa-miR-3688-3p hsa-miR-4294 hsa-miR-7703 hsa-miR-548o-5p hsa-miR-629-3p hsa-miR-4520-2-3p hsa-miR-548i
hsa-miR-196a-5p hsa-miR-548x-5p hsa-miR-548ay-5p hsa-miR-5696 hsa-miR-548a-5p hsa-miR-3622b-3p hsa-miR-4325 hsa-miR-6801-3p hsa-let-7g-3p hsa-miR-548x-3p hsa-miR-548au-5p hsa-miR-548g-5p hsa-miR-4717-3p hsa-miR-548aj-5p hsa-miR-541-3p hsa-miR-3911 hsa-miR-4487 hsa-miR-548ar-5p hsa-miR-302c-5p hsa-miR-1825 hsa-miR-4649-5p hsa-miR-3160-3p hsa-miR-548c-5p hsa-miR-6849-3p hsa-miR-654-5p
hsa-miR-298 hsa-miR-1910-3p hsa-miR-8083 hsa-miR-548av-5p hsa-miR-21-5p hsa-miR-548h-5p hsa-miR-4293 hsa-miR-4257 hsa-miR-2277-3p hsa-miR-7-5p hsa-miR-4477a hsa-miR-378i hsa-miR-410-3p hsa-miR-3145-5p hsa-miR-548am-3p hsa-miR-378c hsa-miR-378b hsa-miR-590-3p hsa-miR-484 hsa-miR-378f hsa-miR-3131 hsa-miR-548aj-3p hsa-miR-5582-3p hsa-miR-22-3p hsa-miR-6516-5p
hsa-miR-3198 hsa-miR-331-3p hsa-miR-20a-5p hsa-miR-92a-3p hsa-miR-5683 hsa-miR-1278 hsa-miR-378e hsa-miR-559 hsa-miR-548ap-5p hsa-miR-1226-3p hsa-miR-562 hsa-miR-148a-3p hsa-miR-378d hsa-miR-335-3p hsa-miR-6511a-5p hsa-miR-5689 hsa-miR-1305 hsa-miR-548d-5p hsa-miR-6089
